61 Seed genes related to Rabies data integration project
Homo sapiens, Enrichr library Enrichr Users Contributed Lists 2020

Set type: gene lists contributed by users
Resource: https://maayanlab.cloud/Enrichr

Genes (57):
- AIDA (axin interactor, dorsalization associated)
- AMOTL1 (angiomotin like 1)
- ANGPTL4 (angiopoietin like 4)
- APOD (apolipoprotein D)
- ARHGAP9 (Rho GTPase activating protein 9)
- ARRDC4 (arrestin domain containing 4)
- B4GALT1 (beta-1,4-galactosyltransferase 1)
- BAZ1A (bromodomain adjacent to zinc finger domain 1A)
- CCNB1 (cyclin B1)
- CD93 (CD93 molecule)
- CMYA5 (cardiomyopathy associated 5)
- CREM (cAMP responsive element modulator)
- CSF1 (colony stimulating factor 1)
- CTSZ (cathepsin Z)
- CXCL10 (C-X-C motif chemokine ligand 10)
- CYTH4 (cytohesin 4)
- DUSP2 (dual specificity phosphatase 2)
- EIF4EBP1 (eukaryotic translation initiation factor 4E binding protein 1)
- FBXL5 (F-box and leucine rich repeat protein 5)
- FKBP5 (FKBP prolyl isomerase 5)
- GAS1 (growth arrest specific 1)
- GBP1 (guanylate binding protein 1)
- GBP2 (guanylate binding protein 2)
- GBP3 (guanylate binding protein 3)
- GLIPR2 (GLI pathogenesis related 2)
- GOSR1 (golgi SNAP receptor complex member 1)
- GRAP2 (GRB2 related adaptor protein 2)
- HAP1 (huntingtin associated protein 1)
- IGF2 (insulin like growth factor 2)
- IL15RA (interleukin 15 receptor subunit alpha)
- IL17RA (interleukin 17 receptor A)
- IL1A (interleukin 1 alpha)
- IL7R (interleukin 7 receptor)
- ING5 (inhibitor of growth family member 5)
- KLHL5 (kelch like family member 5)
- KMO (kynurenine 3-monooxygenase)
- LAPTM5 (lysosomal protein transmembrane 5)
- LHX2 (LIM homeobox 2)
- MITD1 (microtubule interacting and trafficking domain containing 1)
- MMP19 (matrix metallopeptidase 19)
- MYD88 (MYD88 innate immune signal transduction adaptor)
- NAMPT (nicotinamide phosphoribosyltransferase)
- NCR1 (natural cytotoxicity triggering receptor 1)
- NFKB2 (nuclear factor kappa B subunit 2)
- PNP (purine nucleoside phosphorylase)
- SAA1 (serum amyloid A1)
- SAA2 (serum amyloid A2)
- SERPINB9 (serpin family B member 9)
- SLC16A4 (solute carrier family 16 member 4)
- SNX10 (sorting nexin 10)
- STYK1 (STY kinase 1)
- TNFAIP3 (TNF alpha induced protein 3)
- TNFRSF11A (TNF receptor superfamily member 11a)
- TOM1L1 (target of myb1 like 1 membrane trafficking protein)
- USP18 (ubiquitin specific peptidase 18)
- USP41P (ubiquitin specific peptidase 41, pseudogene)
- ZC3H12A (zinc finger CCCH-type containing 12A)
